Organism: Homo sapiens
Source: ChEA3 tissue library, lymphatic
Content: genes co-expressed with the factor in samples of this tissue

Co-expressed genes (300):
USP17L13, RP1-272E8.2, RP11-805L22.1, TCEAL4P1, MT1B, LL22NC03-80A10.11, CHIAP1, KCNK7, MARK2P6, IMPDH1P10, NIP7P1, ELL2P2, REXO1L5P, SLC25A1P1, RP11-22N12.2, IL6, C2CD4B, CSF3, RP11-278L15.4, AC139712.2, NANOGP9, NPFF, FGF4, RAET1M, ABC13-48559800H2.2,
OR10G5P, ACTN4P2, USP17L23, AC005559.3, NANOS2, RP11-456P18.2, AC026954.6, GNAT1, SMPD4P2, HIPK4, DUX4L45, CTAG1A, ELOC, SBK2, DNTTIP2, RP3-347M6.1, IL18BP, RP11-267M23.6, RNF122, RPS2P1, RP11-321E2.2, TMEM70, EIF4A3, CYB5D1, IL31,
SAP30BP, RP11-63K6.5, MTCO2P32, PHKG1P2, PRDX2P1, RP13-228J13.6, ALKAL2, RP11-388M20.7, CWC25, UBC, RP3-344J20.3, AC015688.3, AC138517.6, RP11-64B16.2, MT1JP, YBX1P5, AC005682.6, DDX50P2, GPRASP1, DRD5P1, NPIPB3, GALR2, TINF2, CTD-2021A8.2, GOLGA6L10,
ESRRAP1, DND1, RP11-2C24.9, OR10D5P, FGF19, CORT, RPL12P45, RP11-536C10.14, IMP3P1, RP13-147D17.1, PRX, TAF7, MTATP6P27, CTC-260E6.2, AC073063.10, HNRNPDL, SENP3-EIF4A1, ADGRB1, C19orf84, CCDC9, FAM209B, RP11-193H5.7, DNM1P33, TUBB2B, OR4A12P,
RP11-632K20.6, PHF13, NGDN, ADM5, RILPL2, ARC, PMFBP1, LY6G6C, LYAR, NDUFB8P1, OR7E129P, RP1-89D4.1, CDKN1A, RP1-305G21.1, ZNRF4, KRTAP5-3, BTG3, RP4-654H19.2, RPL7AP15, POLD2P1, MAGEE1, RP4-560B9.5, ICAM4, DNAJA1, OR8J3,
RPL39P5, PLK3, AC105342.1, ATF4, GADD45B, AC080125.1, CTD-2194F4.2, RP13-150K15.1, RND1, MT1A, ZNF33CP, CCDC191, USP17L6P, RP11-50D9.4, UBA52P8, OR13E1P, NSUN2, KRTAP10-9, ZNF394, VN2R19P, EIF5, BRSK2, TSPYL2, RP11-65B23.5, RPL36P2,
RNF139, DDX27, TTC9B, PJA1, OR51J1, NPIPA3, RP11-260A9.1, DUSP8, UBXN1, OR5AM1P, NACAP7, RP11-359P18.7, RP1-13D10.2, HAUS1P2, AC008592.3, NIP7, MAJIN, SELE, HLA-DPA2, LL0XNC01-37G1.2, YTHDC1, PHOX2A, FABP7P1, TRIM60P18, RP11-114H7.1,
CCL2, RP11-552J9.6, ELAC1, DSTNP2, CTB-50E14.5, SOCS2P2, OR52B3P, IER5, BRD2, RP3-477M7.5, PDCL3P4, ARF6, H3-3B, ING1, RPL12P16, H2AB2, RBMXL3, RP13-395E19.4, RPL29P30, RBBP6, CH25H, JUN, NBPF25P, TUBA4B, RPL9P7,
IRGC, RPS12P28, YRDC, CRLF1, MEX3B, AC072052.7, GS1-388B5.6, RPL7P1, CHI3L2, PTCD2P2, MAPKAPK5P1, RP11-775L16.1, PPRC1, CTD-2410N18.5, ZXDB, EHD1, DNAJB1, ARIH2OS, RBM22P1, CFAP53P1, KRT18P6, TYW2, RPL7P28, CH507-396I9.7, HTR7,
RPL7P50, RP11-787P24.4, TMEM81, RP11-461G12.2, AC104532.2, ISY1, NOLC1, DUX4L9, MAFA, HNRNPA1L3, ATP6V1G2, ANXA6, ERP29, ADPGK, SERTAD1, CTAGE12P, PPP1R15A, THEM7P, AC068134.10, HSPA1B, POLR1C, AC108479.2, ARL16, ZC3H15, AC027612.1,
RP11-91P24.1, CSRNP1, SOX11, PPM1J, DYNLL2, GTF2B, RP11-756G12.1, MT1M, LTO1, SLC35G4, FTH1P2, HMGN2P32, EPOP, HNRNPMP2, KCNA5, PIGH, PDCD7, KRT18P26, PYDC1, RP3-435K13.1, RPL21P129, HSPA1A, RPL21P127, MT-ND1, HNRNPA1P28,
C11orf91, GNGT2, RP11-530I17.2, NAP1L5, AC091633.2, BCAS2, RPL11P5, GDF9, MTCO1P43, C3orf18, RPL7AP14, UBE2V2P1, RP11-305B6.1, MTATP6P1, RP11-583F24.5, CTD-2576F9.1, OR10G1P, AC004893.10, ZNF853, HNRNPA1P20, SOCS3, COQ8B, RP11-1046B16.1, FNDC8, MYC

Transcription factor: TIGD3 (tigger transposable element derived 3)
